Organism: Homo sapiens
Source: HumanCyc, ConsensusPathDB

Genes (6):
- ALOX5 (arachidonate 5-lipoxygenase)
- DPEP1 (dipeptidase 1)
- DPEP2 (dipeptidase 2)
- GGT5 (gamma-glutamyltransferase 5)
- LTA4H (leukotriene A4 hydrolase)
- LTC4S (leukotriene C4 synthase)

Pathway: leukotriene biosynthesis
